Set: habitual
Species: Homo sapiens
Database: Harmonizome dataset GeneRIF Biological Term Annotations
Set type: biological term
Association: gene-biological term associations from literature-supported statements describing functions of genes
Measurement: association by literature curation

Genes (27):
ADORA2A, ADRB2, AGT, ALDH2, ANKRD6, APOH, BDNF, CHIT1, CHRNA5, CLOCK, COMT, CRP, ESR1, F2, F5, GSTM1, LEP, LEPR, MTHFR, PDGFRB, PGF, PPARA, PPARG, PTGS2, SLC2A2,
TAS1R2, TGFB1
